# NLGN3

Organism: Homo sapiens
Source: Enrichr library BioPlex 2017
Set type: proteins that physically interact with the named protein or belong to its complex
Resource: http://bioplex.hms.harvard.edu/

Genes (16):
- UTP15 (UTP15 small subunit processome component)
- TMEM131L (transmembrane 131 like)
- NLGN1 (neuroligin 1)
- NLGN4Y (neuroligin 4 Y-linked)
- PIK3CB (phosphatidylinositol-4,5-bisphosphate 3-kinase catalytic subunit beta)
- NLGN2 (neuroligin 2)
- NLRX1 (NLR family member X1)
- TYK2 (tyrosine kinase 2)
- PIK3R3 (phosphoinositide-3-kinase regulatory subunit 3)
- PIK3CA (phosphatidylinositol-4,5-bisphosphate 3-kinase catalytic subunit alpha)
- TCAF2 (TRPM8 channel associated factor 2)
- PTPRD (protein tyrosine phosphatase receptor type D)
- RECQL4 (RecQ like helicase 4)
- NLGN4X (neuroligin 4 X-linked)
- PIK3R1 (phosphoinositide-3-kinase regulatory subunit 1)
- TMEM39A (transmembrane protein 39A)
